Organism: Rattus norvegicus
Source: Rat Genome Database disease ontology annotations
Evidence codes: ISO sequence orthology

Genes annotated directly (5):
- Kras (KRAS proto-oncogene, GTPase): ISO from ClinVar PMID:11668624
- Palb2 (partner and localizer of BRCA2): ISO from ClinVar
- Ros1 (ROS proto-oncogene 1 , receptor tyrosine kinase): ISO from ClinVar
- Tert (telomerase reverse transcriptase): ISO from ClinVar PMID:23348503
- Vhl (von Hippel-Lindau tumor suppressor): ISO from ClinVar PMID:28492532

Disease: lung sarcomatoid carcinoma
A lung carcinoma that is characterized by the presence of a sarcomatoid component often associated with giant cell differentiation.
Identifier: DOID:0080777
Synonyms: pulmonary sarcomatoid carcinoma; sarcomatoid carcinoma of the lung
Parent terms: is a lung carcinoma
